Curated Gene Ontology annotations of one organism (part 13 of 13)
Evidence codes: EXP inferred from experiment; IDA direct assay; IEP expression pattern; IMP mutant phenotype; ISS sequence or structural similarity; NAS non-traceable author statement; ND no data; TAS traceable author statement

tRNA-intron endonuclease complex (cellular component, GO:0000214)
- CLP1: part of, ISS

tRNA-splicing ligase complex (cellular component, GO:0072669)
- RTCB: part of, ISS
- DDX1: part of, ISS

terminal web (cellular component, GO:1990357)
- ACTN1: located in, ISS

trans-Golgi network (cellular component, GO:0005802)
- SLC39A9: located in, ISS
- EIPR1: located in, ISS
- OPTN: located in, ISS
- CLVS2: located in, ISS
- PREPL: colocalizes with, ISS
- CLN3: located in, ISS

trans-Golgi network membrane (cellular component, GO:0032588)
- NSG1: located in, ISS
- SLC9A8: located in, ISS

trans-Golgi network transport vesicle (cellular component, GO:0030140)
- SPG21: located in, ISS

transcription factor TFIID complex (cellular component, GO:0005669)
- TAF7: part of, ISS
- TBP: part of, ISS

transcription factor TFIIH core complex (cellular component, GO:0000439)
- ERCC3: part of, ISS

transcription factor TFIIH holo complex (cellular component, GO:0005675)
- CCNH: part of, ISS

transcription factor TFIIIB complex (cellular component, GO:0000126)
- BRF2: part of, ISS

transcription regulator complex (cellular component, GO:0005667)
- Q4R3D3: part of, ISS

transcription repressor complex (cellular component, GO:0017053)
- TBL1X: part of, ISS

ubiquitin ligase complex (cellular component, GO:0000151)
- UBE2N: part of, ISS
- RNF40: part of, ISS

uniplex complex (cellular component, GO:1990246)
- MICU1: part of, ISS

vacuolar proton-transporting V-type ATPase, V1 domain (cellular component, GO:0000221)
- ATP6V1C1: part of, ISS
- ATP6V1E1: part of, ISS

very-low-density lipoprotein particle (cellular component, GO:0034361)
- APOE: part of, ISS

vesicle (cellular component, GO:0031982)
- CAMP: located in, ISS

vesicle membrane (cellular component, GO:0012506)
- G7NXZ7: located in, ISS (part of growth cone; part of spinal cord; part of sensory neuron of dorsal root ganglion; part of pain receptor cell)

voltage-gated potassium channel complex (cellular component, GO:0008076)
- KCNIP4: part of, ISS

voltage-gated sodium channel complex (cellular component, GO:0001518)
- SCN3B: part of, ISS

zonula adherens (cellular component, GO:0005915)
- ACTN1: located in, ISS

Organism: Macaca fascicularis
